Organism: Homo sapiens
Source: MSigDB 2026.2.Hs, Human Phenotype Ontology

Members (24):
ADARB1, ALDH3A2, AMOTL1, DDX59, GLI2, HOXC13, IGF2, INSL3, KDM2B, KMT5B, MSL2, MYRF, NFIB, NFIX, NR6A1, RNF135, SIN3A, SMOC1, SRY, TSR2, UBR5, UGGT1, XYLT2, ZRSR2

Gene list: HP_UNILATERAL_CRYPTORCHIDISM
Unilateral cryptorchidism. Absence of a testis from the scrotum on one side owing to failure of the testis or testes to descend through the inguinal canal to the scrotum. [https://orcid.org/0000-0002-0736-9199]
Exact source: HP:0012741
